microRNA set: Atg12 conjugating enzyme activity (GO:0061651)
Species: Mus musculus
Database: miEAA, GO Annotations indirect mature

microRNAs (14):
mmu-miR-129-5p, mmu-miR-329-3p, mmu-miR-362-3p, mmu-miR-466f-3p, mmu-miR-466i-3p, mmu-miR-466m-3p, mmu-miR-466o-3p, mmu-miR-466q, mmu-miR-467f, mmu-miR-669c-3p, mmu-miR-6951-3p, mmu-miR-7013-3p, mmu-miR-7078-3p, mmu-miR-7116-3p
